GO term: muscle cell fate determination
Species: Sus scrofa
Database: Gene Ontology annotations
Description: The cell fate determination process in which a cell becomes capable of differentiating autonomously into a muscle cell regardless of its environment; upon determination, the cell fate cannot be reversed.
Identifier: GO:0007521
Parent terms: is a cell fate determination; part of muscle cell fate commitment
Aspect: biological process
Evidence codes: ISS sequence or structural similarity

Genes annotated directly (1):
- MEF2C (myocyte enhancer factor 2C): involved in, ISS
